# TG(20:3n6/18:3(9Z,12Z,15Z)/22:2(13Z,16Z))

Organism: Homo sapiens
Source: Harmonizome dataset HMDB Metabolites of Enzymes
Set type: metabolite
Association: protein-metabolite associations by manual literature curation
Measurement: association by literature curation

Genes (34):
MOGAT3, CPT2, MGLL, LPL, PLB1, LIPA, LIPC, APOC3, SLC27A1, DGAT2, PNLIPRP1, CPT1A, MOGAT1, LIPG, APOE, P4HB, CPT1B, CES1, PNPLA4, APOB, MTTP, CD36, DGAT1, APOA5, APOA4,
CETP, PNLIP, LIPF, LIPE, CEL, MOGAT2, PNLIPRP2, PNPLA3, APOA1

Link: http://www.hmdb.ca/metabolites/HMDB53931
